# NR1H2 (nuclear receptor subfamily 1 group H member 2)

Organism: Homo sapiens
Source: ChEA3 tissue library, all tissues
Content: genes co-expressed with the factor in samples of this tissue

Co-expressed genes (300):
TSPO, RNH1, NUCB1, MAF1, DPP7, RAB5C, OAZ1, ARPC1B, MGAT1, SHKBP1, ANXA11, RAB1B, TAGLN2, EMP3, MAP3K11, OGFR, GNAI2, PNPLA6, CYBA, GRN, WDR81, CCND3, GNB2, LRP10, USF2,
TGFB1, STXBP2, ZYX, PLEKHM2, GPR108, MAN2B1, FBXW5, RHOG, UNC93B1, TWF2, TCIRG1, GPSM3, HLA-A, MED25, TMBIM1, PPP6R1, NAPA, MVP, ZNF865, TMEM259, TFE3, IKBKG, CFL1, CTDSP1, SDF4,
ARAF, SBNO2, GRK2, TNFRSF1A, EHBP1L1, RIN3, MAP2K3, EML3, DNM2, AP5B1, KLF16, WBP2, FLOT1, AP5Z1, GRINA, CDC37, TNFRSF14, SLC10A3, TOM1, EFHD2, LGALS9, TYK2, CNPY3, GPX1, ARHGAP4,
LMNA, XAB2, DRAP1, LMF2, FLII, AMDHD2, RBM42, RAB35, FURIN, ARSA, LAPTM5, HPS1, MYO9B, PFKL, HLA-E, GRK6, GAK, CLCN7, CNPPD1, EHD1, FBRS, ARAP1, ANAPC2, SUN2, MAPKAPK2,
TALDO1, JOSD2, PPP1R18, SLC66A2, VASP, STX10, BCL3, REXO1, SART1, NOP53, RELB, ESRRA, SPI1, CAPN1, CLPTM1, CSK, UNC13D, IMPDH1, ADAM8, PPP1R12C, STK40, RALY, POLD4, CHPF2, DNASE1L1,
PARP10, SLC39A13, AKT1S1, TMEM109, MOB2, WDTC1, ARHGAP45, TMEM127, STAT6, BSG, TRABD, ATG2A, YPEL3, CTSA, CORO1B, PLIN3, FMNL1, PKN1, TSC22D4, ELF4, EIF3G, PLEKHO2, ABCD1, WAS, CPTP,
ARRDC2, PFN1, S100A4, ELL, UBA7, SIPA1, ARHGEF18, CHMP1A, VSIR, SZRD1, CEBPB, LSP1, FES, FERMT3, ADGRE5, PXN, LRCH4, GPAA1, ADRM1, BAK1, GUK1, CAPZB, TNIP1, ARHGEF1, WDR1,
IRF3, CTSD, RASSF1, RPS6KA1, DGKZ, TICAM1, CENPB, MOB3C, SHARPIN, DOK2, R3HDM4, RPS6KA4, SQSTM1, EGLN2, VPS51, ATP6AP1, FKBP8, CAPNS1, SLC8B1, ARRB2, FCGRT, GAA, TLE5, GMIP, ARL6IP4,
DOK1, MED15, MBOAT7, RBM38, ICAM3, FPGS, FASTK, CSNK1G2, IRF5, CRTC2, PPP1R15A, HLA-B, RAC2, CST3, DCAF15, RAB11B, TMED9, THEMIS2, CCM2, TMEM250, SLC38A10, LY6E, AC093162.5, PPP1CA, BAX,
TBC1D2, CYTH1, PPP4C, FAM53B, PRKCD, ABTB1, BLVRB, HM13, NCF1B, SASH3, SCAF1, ARF5, CAPG, KCNN4, HSF1, PML, TSSC4, JUNB, NCF4, ARID5A, RASGRP2, HGS, CORO7, APH1A, GNA15,
GYPC, MAP1S, ARHGEF2, UBXN6, SNAPC2, OGDH, CYBC1, TNFSF13, FLOT2, HDAC10, ZNF524, KEAP1, RARA, DOK3, ARPC4, PACS1, PPP1R9B, KLF13, STING1, MAFK, SECTM1, GUSB, CTDNEP1, RAB3IL1, PIM3,
SH3BP1, MPG, C11orf68, NDOR1, PTPN6, ABHD17A, RER1, SH3BP5L, OSCAR, NCLN, NECAP2, KIAA2013, STK11, RXRA, TYMP, RNF167, UPF1, CLASRP, KCNAB2, ORAI1, RILP, NPEPL1, TLN1, TRAPPC14, NFKB2
